DNA replication
Dictyostelium discoideum, Gene Ontology annotations

The cellular metabolic process in which a cell duplicates one or more molecules of DNA. DNA replication begins when specific sequences, known as origins of replication, are recognized and bound by the origin recognition complex, and ends when the original DNA molecule has been completely duplicated and the copies topologically separated. The unit of replication usually corresponds to the genome of the cell, an organelle, or a virus. The template for replication can either be an existing DNA molecule or RNA.

Identifier: GO:0006260
Parent terms: is a DNA metabolic process
Child terms with annotated genes: DNA-templated DNA replication (58); DNA damage tolerance (11); DNA replication, removal of RNA primer (1); DNA synthesis involved in DNA replication (6)
Aspect: biological process
Evidence codes: IBA biological aspect of ancestor; IEA electronic annotation; ISS sequence or structural similarity

Genes annotated directly (13):
- repG (flap structure specific endonuclease 1): acts upstream of or within, ISS | involved in, IBA
- top1 (DNA topoisomerase I): acts upstream of or within, ISS | involved in, IBA
- gins2 (GINS complex subunit 2): involved in, IEA; ISS
- blm (ATP-dependent DNA helicase RecQ family protein): involved in, IEA; IBA
- gins3 (GINS complex subunit 3): involved in, ISS; IEA
- gins4 (GINS complex subunit 4): involved in, ISS
- gins1 (GINS complex subunit 1): involved in, IEA; ISS
- DDB_G0273139 (hypothetical protein): acts upstream of or within, ISS
- rfa1 (OB fold-containing protein, nucleic acid binding): involved in, IBA
- DDB_G0273611 (hypothetical protein): acts upstream of or within, ISS
- wrn (ATP-dependent DNA helicase RecQ family protein): involved in, IEA; IBA
- DDB_G0272384 (ATP-dependent DNA helicase RecQ family protein): involved in, IBA
- DDB_G0269816 (kin17-like protein): acts upstream of or within, ISS

Genes annotated directly: involved in, IEA (29):
DDB_G0272158, DDB_G0278367, DDB_G0282299, DDB_G0282679, DDB_G0283189, DDB_G0287447, DDB_G0288209, DDB_G0294609, mcm3, mcm4, mcm5, mcm6, mcm7, mcm9, ndrJ, orcB, orcC, orcD, orcE, orcF, polA, polA1, polA2, polD2, rfc1,
rfc2, rfc3, rfc4, rfc5

Further genes annotated to more specific terms (36):
cdc45, cut5, DDB_G0267904, DDB_G0269072, DDB_G0270664, DDB_G0272740, DDB_G0274777, DDB_G0274965, DDB_G0275983, DDB_G0276867, DDB_G0277705, DDB_G0284275, DDB_G0284731, DDB_G0285805, DDB_G0285853, DDB_G0287103, DDB_G0287149, DDB_G0291872, DDB_G0293622, DG1080, lig1, lig3, mcm2, msh2, orcA,
pan2, pcna, polA3, polD1, polZ, rad18, rnaseh2a, ube2n, ube2v, wdr18, ybl1
